Endothelial cell - Kidney
Homo sapiens, Enrichr library HuBMAP ASCTplusB augmented 2022

Set type: marker genes of a cell type
Resource: https://hubmapconsortium.github.io/ccf-asct-reporter/

Genes (101):
SUCNR1 DCN CLEC14A THY1 ADCY4 SYNPO2 PECAM1 ERG GIMAP6 PDE7B GIPC2 KDR LYVE1 GIMAP7 GIMAP5 PPP1R16B PLA2R1 PLVAP IRAG1 REN TNFRSF1B DNASE1L3 DIPK2B ERP27 ACSM2B
CLEC1A ARHGEF15 KNG1 SLC13A1 GBP4 GIMAP2 FGF1 SHE TMEM213 EMCN TRPM3 FGD5 GIMAP8 EXOC3L2 CMAHP HCLS1 RCSD1 RNASE1 TMEM52B CUBN MS4A6A GIMAP4 GJA5 GJA4 MGP
MYCT1 APLNR CMKLR1 HNF4A MMRN2 GIMAP1 ICAM2 NPR3 F13A1 C7 ADGRF5 RAMP3 GPR4 ECSCR MRC1 FLT1 TMEM72 TMEM204 THSD7A BHMT ENPP6 CETP CD34 ACSM2A A2M
SELP RERGL NOSTRIN CRHBP CD93 TIE1 CALCRL CDH5 SPARCL1 FAM107A NOX4 ZNF366 LDB2 TEK USHBP1 COX7A1 RHOJ ROBO4 NOTCH4 PCDH12 ECM2 CLEC2B GMFG ADH1B GALNT15
GNA14
